# STAT3 (part 1 of 2)

Organism: Homo sapiens
Source: Harmonizome dataset MotifMap Predicted Transcription Factor Targets
Set type: transcription factor
Association: target gene-transcription factor associations predicted using known transcription factor binding site motifs
Measurement: association by computational motif search

signal transducer and activator of transcription 3 (acute-phase response factor). The protein encoded by this gene is a member of the STAT protein family. In response to cytokines and growth factors, STAT family members are phosphorylated by the receptor associated kinases, and then form homo- or heterodimers that translocate to the cell nucleus where they act as transcription activators. This protein is activated through phosphorylation in response to various cytokines and growth factors including IFNs, EGF, IL5, IL6, HGF, LIF and BMP2. This protein mediates the expression of a variety of genes in response to cell stimuli, and thus plays a key role in many cellular processes such as cell growth and apoptosis. The small GTPase Rac1 has been shown to bind and regulate the activity of this protein. PIAS3 protein is a specific inhibitor of this protein. Three alternatively spliced transcript variants encoding distinct isoforms have been described. [provided by RefSeq, Jul 2008] (NCBI Entrez Gene Database, 6774)

Genes (3485):
SLC38A10, MIR1247, MCF2L, FLJ45079, DMRT1, CIMAP1B, CAPN13, C1R, MOV10, LOC400548, TMEM213, ATP11A, RHBDF2, CBLB, FAR2, CCDC50, ST7-AS2, HBM, MAGEB10, B4GALT7, PLEKHB1, DSE, DPCD, NAALADL2, UQCR10,
MYCNOS, LIN28B, MIR375, F2RL1, TESK1, IRX3, EBF4, INHBA-AS1, MIR382, STRIP1, TKFC, CACNG5, SLC34A2, APBA2, SCAND1, SYNJ2-IT1, ITPRIP, RPS6KA1, CIAPIN1, PDE4DIP, CD27-AS1, TCF7L2, S100PBP, HPCA, MIR4711,
DUSP23, SLC22A14, PLXND1, PPARD, FAM181A, HOXA7, NDUFS8, PRR5L, RNASE4, UBAP1L, PPP3CC, PDE7B, FLRT1, TNFRSF11A, FHIP2B, CDH23, ENSA, EVA1C, POMGNT1, TNRC6A, VWA3A, NLRC3, PHACTR2, ZNF335, CPQ,
ZMYM2, AGTR1, SPCS1, GRIN2A, BAIAP3, YTHDF1, ANKRD27, SNORD62A, SLC5A6, CYSTM1, KCMF1, TTYH2, CDYL, ZC3HC1, GPR176, BMS1, CENPT, BOC, MICAL3, IL34, PRPF40B, BAIAP2-DT, SAP30, TYRO3, ZDHHC22,
LOC401296, WAS, KCNS3, CCL13, RPL3, PPP2R5B, MIR3677, DDX46, ADAMTS19, COQ8A, ELOVL1, ARHGEF12, CLEC18B, HEPACAM, MIR100HG, CES4A, FBXO21, TNXB, GATAD2A, TIGD3, XYLT2, GSE1, CADM4, ATP8B3, KAZALD1,
VPS18, IGFBP3, EPB41, SCRIB, LITAF, DEFB115, ATPAF2, TMPRSS13, LOC100499489, MORC3, FCRLB, STON2, DIPK1C, SCARA3, ARMC6, GDI2, HTR5A, SIRAL1, CERS6, GLRA1, MYBPC2, EYA2, FERMT3, ENPP7, CMIP,
SDC2, ADAMTS9, KDM6B, SASH1, WDR55, RHOBTB2, LGALS1, KCNJ14, SON, DNAJC6, MIR5700, SIRPA, HNRNPH3, IL18BP, PTGER1, BCL9, DHRS1, ESPNL, VWA1, ZMIZ1, POLA1, TARS1, SYNPO, FLNB, TPM1,
TSPAN33, ANXA6, METTL8, MIR23C, ACOXL, OPTC, NEBL, LRP3, SLC6A8, PDLIM5, CACNA1F, EPS8L2, ANHX, CACNA1S, MUSTN1, WDR36, KLK1, ZNF414, NOC2L, GTF2IRD2B, PITPNC1, SRGAP3, GPHRB, PUF60, PDZRN3,
YKT6, CCL15, VAV3-AS1, DPF1, CIROZ, MIR4655, ID2, OR8D4, ATP12A, DRD4, MDH1B, HYOU1, NFRKB, NAGPA, PRIMA1, CYB561A3, BRD3, P3H1, EIF4A2, SPIB, SRRM1, C9orf85, MRPL48, MIR4665, RGS5,
ASH2L, ADCYAP1, GDPD4, ANTXR2, BABAM1, PDZD4, APOM, SLC4A11, MTDH, FAM133CP, RHOC, DPF3, SCARF2, FANCM, PAX5, MARCHF10, PKNOX2, SLC6A13, MIR4287, ARSI, MAP3K4, MIR4686, TMEM62, HRK, STARD10,
FER1L5, NOTCH4, SANBR, MIEN1, MIR4785, DDHD1, ESR1, DENND1A, CYP2W1, AKT3, INO80B, SKIL, TLN2, SGK2, CTNNA1, LUZP4, MIR494, RPL36A, STAC3, SUDS3, GRIK3, ATP13A2, WDR90, CBFA2T3, STPG4,
ZDHHC8, OSBPL6, OSBPL5, SLC16A7, SS18L2, IL11RA, ZFTRAF1, POLR3H, TRIM71, GPAT2, FZD5, NME2, CCDC154, MLST8, JAK2, MACC1-AS1, SPATA46, PLEKHA6, MIR5008, MARVELD3, SIGLEC6, SLC4A8, TPM4, LYRM2, EGFL6,
SFXN4, GALR1, AA06, RUNX3, KCNH7, PGLS, NECAB1, MIR569, FLT3LG, GABPB2, NEUROD6, PPP1R12C, MYO16, COL25A1, AFAP1L2, LOC100129924, NEIL2, NSF, NGB, PRDM13, CRTAC1, TCIRG1, TAF12, CD55, PSMD3,
FOXL1, SLC2A5, EFCAB3, RHBDL3, HMGXB3, PRKAG1, TMEM232, ADAM19, REEP2, MTMR14, LARP1, KIF16B, FTHL17, ENO2, DDX24, MIR487A, KHSRP, TRIM32, GREB1, VIPR1, FAM180A, SLC25A43, PCNA, CERS4, SH3TC2,
RPL27A, CCR8, CACHD1, SNX29, NDUFA6-DT, FLI1, CHD2, MAP3K8, ELAC1, RFC4, TREH, KIAA0319L, EFR3B, PFKFB3, UAP1L1, CDKL2, MARCKSL1, GAD2, SYN2, CALML6, LNP1, PLEKHM1, CDH15, KCNIP2, RIN2,
OR3A1, TBC1D1, BFSP1, MCOLN1, SNORD27, NOP14-AS1, PPAN-P2RY11, HSD11B1L, SMIM8, UNC45A, CYFIP1, ADRA1B, MIR4734, FBXO39, SCAMP4, FTL, TMBIM1, PDGFRB, DAAM2, FLJ16124, LOC440028, SATB2-AS1, NTM, ENAH, HSD17B3,
MIR3202-2, DNMT3B, LPP, TMCO5A, ATP6V1C2, CBLN4, SPTAN1, PATJ, MIR212, MAPKAP1, CERCAM, NKAPP1, UTP14C, SNORA55, CIRBP-AS1, LPCAT4, AVPR2, HNRNPA3, MUC5AC, NPVF, NOL9, DLGAP1, AMZ2P1, SULF1, PSKH1,
DLK1, KRT7, GSDMC, MUM1, PAPSS2, KCNJ12, DEFB119, GPBAR1, CA2, GHR, PIN4, IFT38, PCDH11X, RDH16, LOC654841, NUDT1, LINC00381, TMEM266, PLA2G6, TREX2, ABCC10, SNX17, LIG3, WNT6, POLG,
AGRN, C17orf100, FBXL2, SGCD, DPP6, PRM2, LAPTM4A, TKT, FBLIM1, PLCD3, GUCA1A, MIR4643, JPH3, RHBDF1, LAMA2, ZC3H7B, UBAP2, DPP3, SARDH, RAPGEF1, MFF, SARM1, NRAD1, MIR2110, NCKIPSD,
CSF2, SLC24A3, ORC5, SYT17, FECH, MARF1, EMSY, LINC00856, KCTD15, VSTM4, COX6B2, ZNF185, MAMDC4, LUC7L2, SEMA7A, TBR1, LOC729970, EDF1, GFUS, SETD3, HES2, SOCS1, RRP15, DRD2, FDFT1,
RRP1B, MIR380, SLC16A2, MIR218-2, STAT2, DIDO1, LOC652276, TMEM201, HNRNPM, LOC388813, ANGPTL4, C7orf57, LINC03041, SWT1, LOC100506100, ABRACL, SOX14, ZBTB18, FOXB1, LIMCH1, FAM171A2, TBC1D16, TPRA1, NEFH, OR4D6,
OMP, ALKBH6, PLEKHF1, CDC42EP2, PRKACA, SUSD4, SLC35A5, CTU2, ZNF646, COQ9, CX3CL1, KLHL35, SPNS2, TCF7, GIMAP1, RTL9, SUCLG1, RASA3, GANAB, SERPINF2, LENG9, MMD2, TCL1A, NCAN, GOT1,
TGFBR2, ALG11, AP1M1, PDE6A, MIR129-2, DMBX1, MOSPD3, MIR190B, USP19, ZAN, PGCKA1, NXF1, PSMA4, KCNQ5, SYT6, TMEM187, LRFN5, DTX2, BAIAP2L2, DBNL, MRC2, RPL18, SH3PXD2B, CRKL, PLSCR5,
PHYHD1, MOCOS, PNMT, FAM174B, ACBD4, XPC, GRK1, AIFM3, APEX1, TRPV3, GAB1, THRSP, RASIP1, TGFBI, SEMA4B, CHRNB2, YAP1, ARSG, EML5, MIR9-3, IGF2BP1, SKOR1, SLC35D3, ADAMTSL2, SIRPD,
KRT2, LOC113230, NTNG1, STIMATE-MUSTN1, SMYD4, EML4, ETV3, CCR6, PROSER2-AS1, IL10, PAK3, FGG, DENND4C, ZDBF2, MIR4289, MIR629, PKD2L1, PRSS36, KRABD3, PGAP3, CELSR2, PLCB1, LINC00898, FBL, TP73,
ADGRL3, GAMT, BCAS3, MIR199A1, HTR2C, CEP295, CIMIP2A, MIR208A, BRMS1, PFDN4, TREML1, RBPJL, PARN, RIN3, PHF12, ROBO3, LINC03042, ZSWIM1, SUSD1, MYO15A, GABBR1, GRIN2C, NR2F2, OCA2, IQCF6,
AAGAB, CA12, SLC2A1-DT, PSD2, MIR138-2, NEU1, C4B_2, TMEM223, MRPS5, DLX2, DNAJC25-GNG10, CHRND, SSR3, ST14, CCDC149, FADS2, SRD5A2, STXBP4, KCNIP3, PRDM1, MSI2, CCDC57, USP7, PMPCB, B4GALNT1,
B4GALT2, CDO1, ALDOA, TNN, MACROD2-AS1, C15orf62, FAM13A, TNC, DNASE1L3, DNAI7, LRSAM1, FICD, RNF8, RBBP4, KSR1, NCS1, SPMAP1, SCN3B, ZC3H3, RNF170, LIMK1, PRRC1, TMPRSS4, MAP3K20, ATP2C1,
IFT43, PER1, CEBPA, BAIAP2, SEMA5B, NDUFS2, ZFP36, FBXL8, OPN1LW, SIGLEC15, ABCF1, MNMIP1, TEX38, SYNE2, CDKN2B, MT-TA, PLEKHG1, SACK1A, CDC40, CYTH2, DLEU1, CYLD, NRDE2, EXD3, PDPK1,
HGSNAT, CORO6, GGT6, SMTN, MT3, PRDM11, ARK2C, ADD1, PPWD1, LOC100507472, ASIC4, GUCY1A1, LOC339807, NF2, NPEPPS, EIF2AK4, CCND2, RAVER1, LOC100130992, SNCB, SPTA1, OFD1, EPO, WWC2, ZMYM6,
SNRNP70, IQCH, TCEAL7, ERGIC3, F7, MIR5580, WFS1, MIR100, ERGIC1, NTAQ1, ZBTB4, YIPF3, ITGA2B, IGFBP4, LIN37, TP53I13, ZIK1, YPEL5, TH, MIR4256, LDHD, CHRNA1, LHPP, UBA5, VCF1,
EXOC4, MTMR6, MIR661, CASP16P, KLK15, ARHGEF16, KCNAB1, IRAG1, SLC30A2, ANKRD33, DMKN, DDX49, CCDC9, STAM2, PDZD7, TM9SF4, SNED1, SLC25A47, CHIT1, PRICKLE3, PSMD2, MTARC1, DLG5, PMFBP1, PTH1R,
CSE1L, CABP7, SPRY3, ZNF444, CAP2, TPI1, GABRB1, HIC2, MICAL2, GGT1, CLCNKA, PITPNA, MMP25, SAMD4A, NINJ1, HPCAL1, NPB, USP6NL, RETREG3, CFAP47, CLDN19, PLPPR1, SIGLECL1, CALU, MIR182,
C3orf18, COMMD1, LEMD2, SNORD50B, TMED8, LINC00310, AP1S1, PIAS3, NIPAL2, MYO1H, BRICD5, DCAF17, INE1, MIR7-3HG, HS3ST4, TMEM74B, PMPCA, STMND1, INPP4A, PLPP5, HDAC4, GUCY2C, SLC75A1, LAMB3, NOTO,
CDH5, SORT1, P2RY6, MOCS3, TTF2, SNORA67, UBE2F, P2RY13, CCDC78, EHHADH-AS1, EGFR-AS1, DYSF, DNM2, LOC100130417, TTC38, KDM2B, CORO2B, SEMA6C, LGR5, DNAH1, PRDM12, DYNC1I2, MIR4294, KLHL29, GAK,
ZP4, PACSIN1, UBA52, ZC3H15, DDIT4, KLF8, PALLD, ZC3H12C, HDAC11, MYO15B, ABLIM2, NNMT, KCNC1, GLIPR2, CDKN2B-AS1, ESAM, LHX1, HTR3A, TSPAN5, SMC3, RAB36, NSG1, SMARCA4, SLC2A6, ZNF365,
TNPO1, PDE10A, HJV, NPRL2, L3MBTL2, RAP1GAP2, WNT11, UTP15, CCDC33, PTGES2, PFAS, EXOC7, COA1, C8orf82, PDLIM4, MEX3B, MIDEAS, PPFIBP2, DTNA, BMERB1, PIK3C2A, NPM3, GARNL3, PRKRIP1, A2ML1,
TBC1D14, GNAL, SOX13, SLCO2A1, CARD9, ATM, DNAJC16, ASPHD1, TXLNA, HIPK3, POLH, SMAP2, HHEX, ABCC12, CITED4, TTC9C, PEA15, SCRT1, ARID4A, FZD6, COX5B, DDX50, SLC35F3, FRAS1, MIR5192,
CEP41, CNPPD1, ADK, DRC3, KRTAP7-1, AOPEP, ELF3, BARX2, DIXDC1, SLC35F6, CDKN1C, NDUFV1, PRSS53, CHI3L2, NOD2, MIR3145, C10orf120, ISLR2, ARRDC4, PHACTR3, ZMIZ1-AS1, AATF, FCER2, SRD5A1, ORAI1,
LINC00523, PKP3, GREM1, BTBD17, DKKL1, ING2, RTP1, CHRNB1, RFX4, DEPP1, TBATA, TNFAIP1, KRT84, MTHFR, PACS1, DUOX1, ZNF532, NLRC5, SLA2, ENPEP, NID2, PCOTH, TMEM121, H2AX, MICOS10-NBL1,
CDAN1, MIR4297, TMEM44-AS1, TRAC, PTBP3, CLK3, APC2, DAPK1, ZNF662, CDKL1, HOXC11, TMEM258, TANC2, CHAF1A, STXBP2, DENND2B, KRTAP10-3, PFKM, MAP2K1, SERINC5, TRIO, SEMA4A, CDX1, FCGR1BP, NME1-NME2,
SLC18A2, TMEM235, DYNC1H1, CTSA, TAC1, HINFP, LRG1, TST, SEMA3B, P2RX5, RALY, KMO, ABHD13, CSF1, CDK11B, NDRG4, SIN3A, GYG1, SLC26A4, ALDH1B1, MIR603, LOC100507634, C2CD4C, ASXL1, C1QL4,
MIR4787, CBR4, AKAP19, GDF7, MIR1343, CAPN2, MYF5, HOXA11-AS, ZNF606, INO80, HK3, WIPF3, C10orf90, ADCY7, LOC440040, ZBTB20, PNLIPRP2, CYP2U1, SLC39A8, SCTR, ATF5, CFAP144, GNG2, BIN3, MGAT5,
FMN1, RNF31, WDR45, ZDHHC14, SNX33, PLCXD2, ALMS1P1, PPM1L, SAXO4, SPATA31A6, ANO1, MPP3, MIR124-1HG, ZSCAN21, AKAP5, OPHN1, FDX1, MAGEB18, SPRED3, ENHO, FGD5, SSR2, LOC148413, CNTD1, CST11,
RENBP, MIR4489, TTYH1, TACC1, PFKP, CRLS1, TOX4, KCND3, HS3ST6, YBX1, ACTN1, MIR132, MIR4690, SIDT2, PDE6B, LIN28A, SPATA24, CHKB, EPB41L1, FAM217A, NHEJ1, LVRN, IRF8, MIR124-3, LGALS7,
LOC283070, COG7, LMNA, MTBP, SUN1, MIR4679-1, SLC15A3, NLRX1, BARX1, RIIAD1, IGSF8, TXN2, DNAH11, ANO4, TNFSF12-TNFSF13, DDX41, C3orf36, HRH2, TRIM46, TTLL11, RASGRP2, SERPINB3, RIMKLB, STYXL2, DKC1,
NRP1, DTX4, FES, SYT12, PSMC3, MRPS15, ARHGEF15, AJM1, LOC283692, ZNF582-DT, ATF3, TRPM3, SLC35B1, RYR2, CCDC106, SP6, LOC284395, NOS2, MIR4291, NUAK2, PNRC2, ANG, MB, ESRRA, GP9,
SLC24A1, C20orf144, P3H4, FNTA, PTGER4, OCLN, TBX19, TMEM72, WDR74, AVPI1, BRME1, CCNP, ITGAX, NUSAP1, BMPR1A, LSP1, KMT2A, PLPBP, PLEKHG3, TPM3, EIF3I, KCNMA1, PDIA2, C11orf91, EIF4E2,
ZNF875, NFKB1, EDC3, PDE1B, KCNC4, MIR335, CTSW, TOB1-AS1, SNORD94, PRR5-ARHGAP8, MIR455, SEC14L2, EFNB1, ZBTB38, RBX1, RWDD2A, LOC100506178, RCSD1, XAB2, PRCD, BRCA1, OLIG1, OSGEPL1-AS1, MATN4, CNOT3,
SH3RF3, ARHGAP29, GATA4, MST1R, ZBTB16, CSNK2A1, SERTAD3, MIR4318, ABHD1, OR5AN1, MRTFB, LEF1, BRSK2, MAPKBP1, ARNT2, ODAD3, LZTR1, KRT17, MIR5191, CTNNA2, KIF7, MIR567, GRID2, EHMT1, CACNA1B,
GDF5-AS1, EIF5B, SMAP1, CTAGE1, CRMP1, ARHGEF18, SEC16A, FLCN, ZBTB17, BCAS1, RDH8, POLM, MAPDA, TRMT1, ORM2, INO80C, HOXB2, ACRBP, SPRED2, PDE2A, SLC16A5, LOC729683, PML, TLCD4-RWDD3, TEX261,
NASP, MAGEB17, TRIB3, RBPMS2, PRM3, CRYBA2, PAGR1, CA8, SEPTIN9, GINS4, DDX59, GJB5, BTBD19, MIR4319, CACNA2D4, INPP5K, ELN, CATSPERD, SETBP1, MYO16-AS1, RUSC1-AS1, TEX14, OR2F1, S100A14, MIR4688,
COPZ2, FGD3, PRR15L, LOC646743, LASP1, KAT7, TRARG1, ACAA2, POLL, SLC38A3, BAG3, EPDR1, XPO7, MIR637, ADAMTSL4, ORC3, CYBRD1, TPP2, NRF1, NOP56, MIR338, BMI1, RAP1GDS1, VEGFA, UAP1,
ENTPD5, MPI, ACY1, DNM3, ACTB, MAFK, ADORA1, ATP6V1B2, SOX4, GPA33, DMXL1, BORCS8, CD44, APOLD1, VSIG4, MIR4279, TUB, SHF, IRF9, RSPH9, RASSF1, WWC3, SMIM5, KALRN, ZFHX2,
GARIN5A, PELI3, DUS3L, AMFR, AHRR, LSM12, MIR210HG, DNAJC25, SERPINH1, APC, CC2D1A, BMP1, VSNL1, PLCB4, ZBTB26, NOVA2, SLC39A2, AANAT, LOC728743, PPIH, LIMS1, PRRG2, KAT8, CD247, C8orf33,
FLAD1, TUBB3, PLXNB3, MDK, RSPH14, ZNF805, FAM131B, TENT4A, ACP2, DHX57, UGDH-AS1, FUT8, SLAMF1, CCDC9B, ADH4, KRT35, PTGIS, CLIC1, NFATC2IP, BCAS4, MCM7, PRXL2A, AHDC1, UCP2, FBXO24,
RXRB, RTRAF, MIR877, OBSCN, LDLRAD4-AS1, CARM1, RAB34, SEZ6, SGK3, C1orf167, RAB3GAP1, SHISA4, CPSF4, EFNA1, BIN1, DDR2, CFAP77, LINC00887, PCBD1, MED16, RAB41, EPHA1, ATP2B2, PLCH2, IER3,
MYO7A, SLC4A3, NFASC, OXGR1, ATP5IF1, PTK2B, ZFAND3, PTK7, PDLIM2, KIF5C, POLRMT, EPS15L1, MID1, ODF4, FOXA3, ARID5B, SH3BGRL2, LHX4, PDILT, TLE3, TMIGD1, SF3B3, PAQR5, BPIFB3, RPS6KB2,
KRT6B, SLC4A1AP, SERPING1, FOXP2, HMGB4, COL18A1, FABP6, SPOCD1, LOC100240735, DAB2IP, RNPEPL1, STAT5A, AGXT2, LRRN2, CFAP92, PPY, ZNF695, HOXD3, KLF15, UTP4, VWA5B2, ARL6IP6, NELL2, SPAG8, MIR655,
NECTIN2, SLC39A1, MIR4738, ST8SIA5, LEMD1, AMPD1, AFF1, GPR151, DIP2C, COQ10B, MAST4, PPFIA3, ZFYVE9, LAPTM4B, MCM4, SLC71A1, LINC00853, PCNA-AS1, C1orf210, STARD8, AAK1, PTPRG, TYMP, TAF1, BHLHE40,
GALNT1, NUDT2, STAT5B, MIR196B, SPON1, PIRT, PHAX, PF4V1, CCDC177, MIR4316, PLEKHH1, RREB1, CFAP91, EPS8L1, E2F5, NSFP1, EIF4G1, TRIM66, PLEKHA7, CLEC2L, SELENOW, FAM217B, GGNBP2, TGIF2-RAB5IF, DORIP1,
PART1, CYB5R1, RIPK3, OR1F1, CD28, SH2D6, ABHD12B, CA7, B4GALT3, GTF2H4, HOTAIRM1, LPAR5, BCR, UGP2, MARCHF3, PRKCD, AKNAD1, FGF8, MPHOSPH8, ZNF296, H2AC16, EME1, OTX1, LOC145837, BMX,
PIWIL2, PATE3, SRGAP2, TSPAN13, GJB3, MIS12, MIR300, MTMR12, PISD, SF3A2, TNFSF8, AHSP, LHX8, GPC2, AP5S1, NALCN, MIDN, MIR3182, PATZ1, XDH, COPG1, OSBPL1A, SNX22, UBE2M, ATP2A3,
PKIG, ASCC3, LOC100507156, FATE1, INHBB, NTN3, DNAJC21, LTBP1, USP27X, TRIT1, ARMC2, BSDC1, RNF25, POLR2K, TSSC4, TBC1D2B, HAL, UPK3B, PBXIP1, TOX, PLEKHG7, EHD3, SSRP1, GPR135, CPSF1,
TRIP10, MGA, FGF4, GIGYF2, PIGV, MAP7D1, TRNAU1AP, LINC00942, S100A13, IRX5, DNHD1, PRICKLE4, CIC, MS4A15, ELMO2, SH3RF3-AS1, RAC3, ADAMTS14, HIF3A, C3orf70, GHRLOS, DGCR6, ANKRD44, FLVCR2, CELA3B,
LYRM9, HSD17B4, AK8, MAP2K7, CD274, QARS, PALM2AKAP2, RAB3D, ACTL9, TTLL10, CRADD, GJB1, PTGS1, ZHX2, CCDC12, LOC154761, ALX3, CD79B, ETS2, PLPPR4, LIMK2, LIPE-AS1, SH3KBP1, BAALC, AP2M1,
ARMH1, UTP25, WDR83, CACNA1H, ACKR5, PLXNC1, DLEC1, SAFB2, KAT6B, MYOM3, C8orf58, GUCY2D, IKZF1, TOM1L1, RNMT, MECP2, JRKL, CLXN, ABCA12, OXER1, GRIN3A, SLC22A5, VRTN, HNF4G, LRRK1,
MROH1, TMEM239, LACRT, CD22, SH3PXD2A-AS1, RRBP1, SCN5A, RPS6KA4, LILRA2, CHCHD10, HOXD10, NICOL1, MYH6, ID4, TMEM250, PIMREG, SNX11, LDHC, CACTIN-AS1, SCUBE1, MIR4646, RNF217, GLB1L, MYO5B, PSTPIP2,
EIF3L, ULBP3, ETFDH, MIR3661, INPP5J, DGAT2L6, MYO18B, HID1, DLGAP4, FSTL4, IGSF3, TOGARAM1, ZFP57, ESRP1, TADA3, MIR495, RCN1, TMEM47, ATP2A2, ANXA2, TBXAS1, SIX3, RTN4RL2, CGREF1, HTR1E,
CST6, SLCO4A1, C1QTNF6, CSPG4, SLC25A19, SRCIN1, PPP1R3B, MTFR1L, HLF, RET, ALOXE3, MIR1272, CD276, PTPN1, AIP, IGBP1, RAD54L2, NDUFAB1, VWA5A, TERF2, MUC1, OBSL1, SEPTIN10, HMGXB4, IL13RA1
